Gene list: VCaP
Species: Homo sapiens
Database: Enrichr library DepMap CRISPR GeneDependency CellLines 2023
Set type: genes whose CRISPR knockout reduces the fitness of a cancer cell line
Resource: https://depmap.org/

Genes (415):
ABHD15, ADNP, AGAP2, ALG10B, ALG5, ANKRD10, ANKRD17, ANKRD65, APC, APH1A, AQP7, ARID5B, ARMC10, ARNT, ATF7IP, ATG2A, ATP23, ATP2C1, ATP5MC1, ATXN2, ATXN7L3, BBLN, BCDIN3D, BCOR, BIRC6,
BRD7, BRMS1, BRPF1, BSN, C12orf56, C16orf86, C17orf58, C17orf75, C1QTNF1, CADM4, CARS2, CASZ1, CATSPER1, CBX1, CCDC137, CCDC71, CCDC88B, CCL3L3, CCL5, CD276, CDC42SE1, CEP131, CERS2, CFDP1, CHCHD10,
CHKA, CHTOP, CIART, CIT, CITED2, CITED4, CKS2, CLK2, CNIH2, CNIH4, CNOT2, COASY, CORO6, COX8A, CPAMD8, CPD, CRAMP1, CROCC, CRX, CS, CSTF2, CTAGE1, CTAGE9, CTXN1, CYP27B1,
CYP4F11, DAZAP1, DDN, DDX19A, DERL2, DIAPH1, DIDO1, DNAJA1, DNAJB11, DNAJB6, DOT1L, DPM2, DPY19L2, DUXA, DVL1, DYNLT4, E2F3, ECPAS, EED, EFNA3, EHBP1L1, EHMT2, EIF3L, ELOA, ENSA,
EP300, EPN3, EPOP, ERG, ESRRA, FAAP20, FAM229A, FAM25A, FAM53A, FAM89B, FBLIM1, FBXO22, FBXO28, FKBP4, FLAD1, FLII, FOSL1, FOXA1, FOXL2, FOXO3B, FURIN, GAS2L2, GATA2, GATAD2A, GATAD2B,
GET4, GIT1, GJA3, GOLGA6B, GOLGA6D, GOLGA6L6, GOLGA8N, GPR179, GRHL2, GRK6, H1-2, H2AC7, H2AC8, H2BC3, H3C10, H3C4, H3C7, H4C1, H4C7, HAPSTR1, HECTD1, HLA-A, HLA-F, HNF1B, HNRNPA0,
HOXB13, HOXB3, HOXC10, HSD17B12, ID4, IGF1R, IMMT, ING1, INHBE, INO80E, IRS2, ITGB5, ITPR3, KATNB1, KBTBD2, KCNK7, KDELR1, KDM5C, KIAA1143, KIF18B, KLF16, KLF4, KLHL11, KMT2A, KMT2D,
KMT5B, KPNA2, KRABD5, KRAS, KRT18, KRT31, KRT33A, KRTAP10-9, KRTAP4-3, KRTAP4-8, KRTAP5-3, LAGE3, LCE3A, LCN6, LENG1, LGALS7B, LGALS9, LGALS9B, LIN54, LIN9, LLPH, LMNB1, LRFN4, LRRC37A3, LRRC37B,
LSM12, LSM14A, LST1, LTAP1, LUC7L2, LYSMD1, MACROH2A1, MAEA, MAP1LC3A, MAP3K11, MAP4K2, MARCHF5, MATR3, MBD3, MBNL1, MEAF6, MED10, MED13L, MED15, MED19, MED23, MED24, MEMO1, MEN1, MICOS10,
MIP, MMP28, MSL1, MT1G, MT2A, MTF1, MTMR6, MYBL2, MYO18A, MYT1, MZT2A, NAA30, NAA38, NAA40, NAALADL1, NDUFV1, NFE2L3, NFKBIA, NFKBIE, NFRKB, NIPBL, NME2, NPEPPS, NRXN2, NUDT22,
NUTM2A, NXT1, OR10C1, OR1D5, OR1E2, OR4C46, OR4K1, OR4N2, OR6C6, OR7C2, OR8A1, OTUB1, OTUD5, PBXIP1, PC, PCGF1, PCNX3, PDCD6IP, PELI3, PFDN4, PHF12, PHF21A, PI4KB, PIAS1, PIK3CA,
PITPNM1, PLAAT5, PLCB3, PLEKHM1, PNISR, POGZ, POLD4, POM121, PRDM10, PRDX2, PRDX5, PRKCZ, PROCA1, PRPF39, PRR7, PRRC2A, PRUNE1, PSPC1, PTBP1, PYGM, QRICH1, RAB10, RAB11A, RABIF, RAC3,
RAD54L2, RANBP10, RASA4, RASGRP2, RBM12, RBM33, RBM47, RBSN, RCOR1, RCOR2, RDM1, REEP2, RELA, REV3L, RGP1, RHOD, RICTOR, RILP, RIMBP3, RIN1, RING1, RNF168, RPRD2, RTN3, SAC3D1,
SAP130, SCAF1, SCNM1, SCYL1, SDF2L1, SDHAF1, SEC62, SELENOW, SETDB1, SHC1, SHE, SHLD2, SIGLEC11, SIM2, SIPA1, SLC25A38, SLC29A2, SLC2A1, SLC33A1, SLX9, SMARCA4, SMIM3, SMIM7, SOWAHB, SOX9,
SPACA7, SPIC, SRRM2, SRSF9, SSH2, SSX5, ST3GAL1, STAG1, STAG2, SUPT7L, SUZ12, TACC3, TADA1, TADA2A, TADA2B, TADA3, TAF5L, TAF6L, TAFAZZIN, TBC1D10C, TBX3, TCERG1, TEDC2, TEKT2, TEPSIN,
TEX29, TFAP2C, THAP3, THOC6, THRA, TLE3, TMEM201, TMSB10, TOR2A, TOX4, TRAF4, TRIM28, TRIM61, TSPYL5, TWF1, UBAP2L, UBE2H, UBE2Q1, UBE2V1, UBE2Z, UBIAD1, UBR5, UCHL5, UCN, USP18,
VOPP1, VPS54, WDR26, WDTC1, WIZ, ZBTB7B, ZFR, ZFX, ZMYM2, ZMYND8, ZNF143, ZNF217, ZNF593, ZNF687, ZNRD2
